Organism: Danio rerio
Source: FishEnrichr library GO Molecular Function 2018
Set type: genes annotated to a Gene Ontology molecular function

Genes (14):
cskmt, dimt1l, hnmt, mettl15, pemt, prmt1, prmt8b, rnmt, tfb1m, tfb2m, trmo, trmt1, trmt1l, zgc:64002

Gene list: N-methyltransferase activity (GO:0008170)
